GO term: rDNA binding
Species: Sus scrofa
Database: Gene Ontology annotations
Description: Binding to a DNA sequence encoding a ribosomal RNA.
Identifier: GO:0000182
Synonyms: ribosomal DNA binding
Parent terms: is a sequence-specific double-stranded DNA binding
Child terms with annotated genes: 5S rDNA binding (2)
Aspect: molecular function
Evidence codes: IBA biological aspect of ancestor; IEA electronic annotation

Genes annotated directly (4):
- ALKBH2 (alkB homolog 2, alpha-ketoglutarate dependent dioxygenase): enables, IEA
- BEND3 (BEN domain containing 3): enables, IBA; IEA
- BNC1 (basonuclin zinc finger protein 1): enables, IEA
- DHX33 (DEAH-box helicase 33): enables, IEA

Further genes annotated to more specific terms (2):
- GTF3C2 (general transcription factor IIIC subunit 2)
- MTOR (mechanistic target of rapamycin kinase)
